negative regulation of very-low-density lipoprotein particle clearance
Gallus gallus, Gene Ontology annotations

Any process that decreases the rate, frequency or extent of very-low-density lipoprotein particle clearance. Very-low-density lipoprotein particle clearance is the process in which a very-low-density lipoprotein particle is removed from the blood via receptor-mediated endocytosis and its constituent parts degraded.

Identifier: GO:0010916
Synonyms: negative regulation of VLDL clearance; negative regulation of VLDL particle clearance
Parent terms: is a regulation of very-low-density lipoprotein particle clearance; is a negative regulation of lipoprotein particle clearance
Regulates: negatively regulates very-low-density lipoprotein particle clearance
Aspect: biological process
Evidence codes: IBA biological aspect of ancestor; IEA electronic annotation

Genes annotated directly (2):
- APOC3 (apolipoprotein C3): involved in, IBA
- LRPAP1 (LDL receptor related protein associated protein 1): involved in, IBA; IEA
